Organism: Homo sapiens
Source: Rat Genome Database disease ontology annotations
Evidence codes: IAGP association of genotype and phenotype

Genes annotated directly (1):
- LAMB1 (laminin subunit beta 1): IAGP from ClinVar; IAGP from OMIM; IAGP from ClinVar PMID:25741868

Disease: adult-onset leukoencephalopathy without lacunae
A leukodystrophy characterized by a diffuse vascular leukoencephalopathy without lacunar infarct and a hippocampal type of memory defect with onset in the sixth to seventh decade that has material basis in heterozygous mutation in the LAMB1 gene on chromosome 7q31.
Identifier: DOID:0070722
Synonyms: leukoencephalopathy without lacunae, adult-onset; LUCAO
Parent terms: is a autosomal dominant disease; is a leukodystrophy
